HS 675.T
Homo sapiens, Harmonizome dataset Klijn et al., Nat. Biotechnol., 2015 Cell Line Gene Expression Profiles

disease: colorectal cancer (Cell Line Ontology, CLO_0004038)

Set type: cell line
Association: gene-cell line associations by differential expression of gene across cell lines
Measurement: gene expression by RNA-seq

High expression (1489):
INMT-MINDY4 HSD17B6 NBPF3 ITFG1 LAMA2 USP46 TMEM106A SMPDL3A GINM1 LRRN4CL BTN2A1 RASSF2 IL15RA BDNF-AS LOC145694 CDC50A RASL11A CROT CTSK GRK5 NIPAL3 C1S RECK ACSL4 BDH2
GLT8D2 SGCB RND3 RIPOR3 STOM PCYOX1 FLT3LG SERINC1 PDE5A PHACTR2 COX7A1 SBF2-AS1 PODNL1 JAZF1 BDNF MYLK-AS1 PALLD SGSH ZFAND5 MAN2B2 SLC35D1 NEXN PARD3B LOC645513 IGFBP7
SLC23A2 ITGA1 CSGALNACT2 C1R MMP19 PRICKLE2 LMOD1 BTBD8 IRAG1 TMEM35B ST7L BTRC DIXDC1 PLEKHO2 SELENOM TWSG1 STX12 ARSA NPR2 LOC100652768 RAB23 PIK3IP1 SIDT2 TNFSF12 NABP1
CLMP EFEMP2 LEPROT EEA1 PCSK6 PTPRM MYLK PELO NSG1 USP46-DT DRAM1 WNT5B ZBTB47 ILK ANTXR1 CTSC FICD TMX3 NEXN-AS1 PARVA CERS5 CTSO REEP2 SLC39A13 IGIP
MANBA EMC7 MFGE8 MIR4800 CIBAR1 TMEM184C TRIM78P AOC3 CD14 BTBD9 TPST1 ARRDC4 ADCY9 ABHD16A FARP1 CPED1 SPRN BMERB1 PITX1 NFE2L2 PSD3 RBM43 COL12A1 SAMD14 MGAT1
SLC12A4 APBA1 SPAG8 RGS2 TRIM5 OPTN DDR2 LMBRD1 PLEKHH2 NIPAL2 ABCC4 OGFRL1 WNT2B C5orf15 ZBTB4 MXRA7 FZD4 OBSCN LBH MOSPD2 TMEM220 LRP10 EIF4G3 SHC4 MINPP1
GPR39 CYB5R3 SCUBE3 CCDC81 NECTIN3 SPON2 PKIG IGFBP4 PAPSS2 TXNDC15 FKBP7 TGFBR1 MIR22HG ANKRD42 SMPD1 SYNE1 MAP3K5 SLC2A13 CYTOR LRP1 FYCO1 CDS2 ANO10 MIR4743 PLPP3
HEBP1 LYPD1 COPZ2 PLPP1 VWA5A TSPAN4 BLTP1 TM2D1 SYNGR1 TPM2 WLS FER1L5 GLRX SLC41A1 LIMS2 CDIPT PKD2L2 GSTM2 MR1 DNAJB14 ANKRD16 JKAMP LOC728730 RARS2 RASGRF2
FAM13B GABARAPL1 MIR671 AMIGO1 IL4R PLAT HERC3 CPQ TCTN3 CEACAM19 FHL1 ADAMTS7 EVA1B C2CD2 C1RL TSPAN12 DHRS7 TNXB ERLEC1 MIR22 HCFC2 WHAMMP3 FRY CCDC107 C1orf198
SHISA5 CYP4V2 STIM2 DENND2B MGAT5 TLCD2 CD81 SLC35B3 HERPUD2 LOC100294033 ARSB BACE1-AS TCEAL9 RHBDF1 TVP23B TOR1B LRP6 BCL2L2 CALD1 ATL1 EXTL2 SH3PXD2A C1orf54 LACC1 SAMD8
MXRA8 CLN5 GBP3 CYB561A3 TMEM167B GNAI1 LAPTM4A SBDS TBC1D19 F3 ACVR1 RHOBTB1 SDF2 SECISBP2L RPS6KA2 TMEM59 WFDC21P GBP1 CD274 RSPO1 CNN1 RMDN3 CLIP3 CPPED1 SNTB2
FAM114A1 TAGLN BACE1 IGFBP6 COL5A2 LOC124685 ARMCX3-AS1 SLC30A4 EMILIN1 VASN KLHDC1 PLD3 SUSD1 WFS1 BEX3 C5orf24 ARID5B WWC2 RRAS ZRANB1 CYBRD1 SLC22A4 SYT15 PTGS1 PIGZ
RDH10 GDE1 KCTD10 KLHL29 PLCD1 EVI5 CNTNAP1 LTBP2 TCAF1 CRISPLD2 UGGT2 FLYWCH2 PRNP TP53TG1 ZCCHC24 PIP5K1C ZNF154 PLAGL1 CERCAM FKBP9 YIPF3 TSTD3P NCSTN PLOD2 TEAD3
FKBP14 MXD4 RUSC2 DNAAF9 SSBP3 RFTN2 CHPF2 NPTN DTWD1 WDR47 GNPTG CDADC1 SLC49A3 CDCP2 GJD3 SHISA4 FSTL1 BAG2 ACTA2 ITPR1 RNF24 PITPNM2 RMDN2 LAMB1 SUMF1
EXT1 SNPH FAM47E-STBD1 ENTPD4 COL1A1 TM4SF1 CDKN1A RIC1 STBD1 HEMK2 SLC17A5 CDC37L1 STON1-GTF2A1L TMEM165 DIPK1A STARD5 HS6ST1 RGS5 ARHGAP10 MYL9 SIL1 MPHOSPH6 CATSPERE CSGALNACT1 TMEM234
LOC100652925 NDEL1 F2R FNDC3A PNMA2 DMPK C1GALT1C1 PI4K2A CTIF USP53 BTN3A3 MIR4687 ZYG11B CBLN3 MAN1C1 CCDC71L SLC61A1 HSPA2 BCO2 TMEM127 PRAF2 STON1 HGSNAT MRC2 CD99
MAP1A TNFRSF10D CTSF MPZL1 C6orf89 OSMR LOC100129550 RBPMS PAQR5 BPGM CARINH TRAM1 TBXAS1 AK3 PTPN21 L3MBTL3 ADM ARMCX3 MIR4469 TGFBR2 NEO1 ECM1 CDR2 CTTNBP2NL MRAS
WIPI1 MPPE1 BOC RBMS2 LRRC27 GAREM1 PPP2R5B IGDCC4 CSF1 SPATA9 LAMB2 FBH1 PISD ARMC9 SGTB CNNM2 A1BG-AS1 CNEP1R1 ASL BTN3A1 STIMATE-MUSTN1 BSDC1 TMEM9B SUSD6 SLC1A1
PVR MEIS3 STOML1 ZNF25 STPG4 CYB5R1 PCSK7 SARAF GPX8 ATP6AP2 LOC653739 YIPF5 TMEM115 ZHX3 SVIL RGS11 LPP VTN FKRP GLIPR2 MCAM FEZ1 KANK2 SEC22B PBXIP1
ENG APH1B LOC100507053 B3GNT9 SAR1A EPAS1 RPL23AP82 IL6ST PTPRK LEPR AGAP1 SSC5D DHFR2 TM9SF1 TVP23C TOM1 RAB43 SARM1 A4GALT RCN3 CASP4 ST3GAL5 ANKRD53 ATP6V1A C3orf18
ADGRA2 ATOSB PLEKHA3 UNC50 NAGLU SLC38A6 VAMP5 SGMS1 SLC25A27 ABHD5 CEMIP UST KLHL20 PTPRE HDIP1 OPN3 ABCC6 C10orf55 HK2 DCTD PLA2G4C TP53I11 PLBD2 CRELD1 AHI1
GPR68 LINC00933 SMURF1 WNT4 ISCU CYB5D2 SLC15A3 CNPY4 ZC3H7B DEGS1 TECPR2 MARCHF2 FAM229B EXOC6B ZMAT3 EPB41L2 TK2 VSIR PMM1 NMNAT1 ALAD SNX33 PEAK1 TMEM185A IQSEC2
SERINC3 PAM SKP1P2 CSRP1 TTC28 MAPK3 P3H3 FAS UBE2Q2 TVP23C-CDRT4 MIR4701 ATP2C1 PRKAR2B PGRMC2 RFTN1 MGST1 ATP7A ABCC1 CALCOCO1 HEG1 CSRNP2 ATP6V0E1 OAZ2 PPP2CB RCN1
CTHRC1 MGARP TARS3 ACO1 NBR1 STIMATE SEC22C CDRT4 BBS9 LCAT KDELR3 CD302 JAM3 LRPAP1 ARLN SHFL ADD1 SLC35F5 TTC23 NPHP3-ACAD11 EID1 STIM1 ZNF555 MIR635 KLHL10
ZEB1 TNFRSF10C SLC46A1 SMAD5-AS1 SNX19 CIMIP2B MEGF9 LMF1 ZDHHC1 NRBP2 MAP4K3 TGFB1I1 BMP4 GBP2 SERINC4 LOC100507156 SDF4 TRIM22 IKBIP LDLRAD4 B3GALT4 SLC30A7 NUCB1 KANK1 BBOF1
SLC16A4 SLC31A2 MTFR1L KIAA0513 UBE2Q2P1 AKR1B1 RIPK1 THSD4 GPR108 STK38 STAT2 TNFAIP1 CACNA1C MMAA FBLIM1 GPR137B PKD2 PDLIM2 ARF4 KIF17 NECAP2 FAM174A FHIP2B PTAR1 GASK1B
ISOC1 NAALADL1 VAMP7 PREPL WASHC4 CALHM2 DLL4 TCTA ACP2 SLC26A6 KIAA0825 ITGB5 LOC100506990 CHURC1 KCTD9 PTCHD3P1 HSPB6 CCN2 KITLG TMEM200B GLB1 CAMK1 KIAA1614 FGFR1 SUFU
CRK ANXA6 HIC1 VKORC1 MSRB2 TRIM23 SLC25A20 LARP6 VPS9D1 CSAD CLIP1 IRF1 TMEM217 KMO GARIN1A IFI27L2 EHD2 DYNLT3 ALG11 SCFD2 ZNF449 MTMR3 MIR637 NBEAL1 UTP14C
TIMP1 MAPRE3 TMEM179B ACAD11 CAB39L MAP3K20 CAP2 IFFO1 NPHP3-AS1 DEPP1 RCN2 DDAH1 ITGAE PHF1 CRYBG3 REEP5 TMEM150C EOGT VAMP3 CDK7 ADH5 RABAC1 NOMO1 ITGAV EPG5
CCDC92 SOD2 LOC100130331 ZNF271P BMPR2 NR4A2 SQOR PAQR7 B4GALT4 DAPK3 SEC31A RTL8C HTR7P1 MBD5 NPHP3 ARL8A FAM177A1 PXK TMEM140 RAB29 HSBP1L1 SLC35B2 SCP2 NINJ1 NAAA
TPBG SMURF2 IL11 FGF2 SPRY1 PTPRG TMEM175 LATS2 UBR3 COL16A1 FCGRT SLC49A4 MRNIP IVNS1ABP MAFF TP53I3 TMTC3 PPP1R12B MFSD1 FHIP2A DAB2 LYRM9 RNF170 COL7A1 NUDT6
BTBD3 SELENOS GRIP2 LDLRAD2 FBN1 KSR1 ETFRF1 GGCX MYH11 FAXDC2 MGLL TCTN1 SLC9A6 CD82 NATD1 FAM20A TRIM35 FNDC3B PLPP5 PHTF2 BMP1 PPM1M GSTM3 REEP3 DNAJB9
CREB3 TMEM219 SAMD4A PTGER4 GALNS SETDB2 PYROXD2 ADHFE1 SUCO TBCK MCFD2 RETSAT CREBRF PROCR CKAP4 HLA-E CAV2 RASL11B VCAN SERPINF1 FBXL9P SEC24D ASCC3 MOCS2 POMT1
CASP7 C2 DHRSX CEBPD RAB11FIP5 ENTPD1-AS1 PPP1R12C TMBIM4 STAMBPL1 PIGB PLAU C19orf12 YIPF4 SMAD9 RAET1G TM2D3 RILPL1 TLK1 COQ10B NDFIP1 CHIC2 MIR4647 TRPM4 NDST2 ADCY6
ABLIM3 CFD ATOH8 HTATSF1P2 TMOD1 ERMAP RAPGEF2 C3 SPATA7 TAF13 HFE TMEM45A CMTM6 SYDE1 TAPBPL ARHGEF25 ZNF319 LMBR1L SLC36A1 FAM89A ABCG2 TCEAL3 KLHL5 CYB561D1 LRP12
TBC1D8B SLC71A1 GOLGA6L5P PRRT1 REXO2 LOC100130172 EMID1 PHETA2 TMEM240 TFE3 RCAN1 GEM TGOLN2 ZNF23 FKBP10 MDGA1 NFATC4 MAP3K20-AS1 SAMHD1 MAP1LC3B SGCE PDLIM7 NUDT9 CST3 MAP3K7CL
ARL6IP5 PGPEP1 EDEM2 DDRGK1 AMFR SYDE2 PRDM1 PDGFC MEIS1 KIAA1191 DZIP1L FAM151B NFAT5 CCDC80 PEA15 IL10RB MIR1182 SNAPC3 UBE2B IFITM2 FAT1 CTBS NISCH PANX1 NID2
TMEM128 IQSEC1 AZI2 SCNN1D TMEM117 MINDY3 SLC3A1 MOSMO SLC7A11-AS1 GCC2 NOMO3 ANAPC13 RNF215 GPR155 DISC1 ZFYVE21 SAMD9L LEPROTL1 ABI3BP HLA-H MAGI2 MBNL1-AS1 FUCA2 MAGED1 CAMK2N1
MAP3K12 SYT11 DNAJC16 CPT1C SGMS2 TBC1D20 TMEM51 SLC16A6 KLHDC8B PIGF PRKAA1 YIPF1 SLFN5 DYNLT4 DUSP10 ITPRIP GCLM CACNB3 FEZ2 TPRG1L HACD1 TGFB2 TRANK1 CALM2 VPS39
SLC2A1-DT VEPH1 ZNF846 KCTD21-AS1 SLC26A11 PLIN3 LOC646471 TMEM263 ACTR10 PLPP6 VCL SPPL2A MFAP4 ORAI3 AMPD3 BST1 TPM1 LDB3 MGAT3 SRF PRRT3 RAB3B PLXNA3 ZNF578 COL6A2
STAM2 CTDSPL SMAD7 SLC2A6 TOR1AIP2 ZNF441 TMEM59L ADAMTSL5 ANGPTL6 CHAC1 DOLK RIN2 DCHS1 CASS4 WBP1 SERAC1 MYDGF LIMCH1 GLIPR1 TBC1D23 TMEM129 PLPPR2 TIGAR TFPI SLC31A1
PLCH1 DOCK1 APOL2 LNPK LY6G5C MINDY4 KLF9 TMEM132A ATP10D STARD13 DHX58 PIP4P2 MAP1LC3A YPEL5 SBDSP1 SPARC PCDHGA4 GPR176 ST6GALNAC6 SELENOW CYP2U1 ALG2 RHBDD1 DIP2C LOXL2
KCTD21 TMUB2 TANK NOMO2 USP35 CCNDBP1 DENND10P1 DEXI TM2D2 SEC62 RAB18 PHF11 LOC653160 EPHX1 TSPAN9 IFNAR1 TLN2 B4GALT7 SLC33A1 AZIN2 GGT1 SEMA3A WASHC1 NLRP1 BTD
IFT20 TMED7-TICAM2 BTBD19 TBCEL IFITM3 PCNX1 TCAIM MIR3936HG DRP2 TRPV2 RAB11FIP3 FAM8A1 SCARF2 SEC23A DNAJB4 LAMC1 SLC6A6 ACE TOR1A SNX18 ZNF503 TRIM8 ZNF69 JDP2 IDUA
PLK3 RGL1 CMYA5 LPAR6 DLG5-AS1 COMT ZFAND3 LDB1 TMEM150A IFIT5 GOLM2 CRIM1 SPRY4 WDR45 CREB3L1 PHLDB1 QSOX1 PINK1 ZBTB20 RTL8B IMPACT CCDC175 TTC17 GORASP2 TMED7
TAP1 ZBTB21 GPC1 TENT5C ADAMTS4 SLC10A3 SMIM3 ZNF668 FZD1 ARSK MOB3C WDFY3 JCAD SLC7A11 BBS4 SAR1B HSPA12A VAMP2 PCDHGA10 HINT3 FHL2 EMC3 LINC03124 MYO1F RASSF1
C10orf143 BIRC6 DSE AGPAT3 PLEKHM3 PCDHGB3 ZNF513 SPOCD1 PCDHGB5 PARD6G SERPINB6 LINC00663 PTPRG-AS1 SCARB2 LRRC17 ITPRIPL2 LOC100506746 TSNAXIP1 MYL6 C18orf32 AVEN CDYL KCNRG TEAD1 CD4
SMARCA1 MED23 SIK2 OSGIN1 FTX ETV7 ANKRA2 SCRN3 STYK1 FAM149B1 EIF1B-AS1 RRBP1 SNRNP27 MIR4761 PCDHGB1 HEXA PTS ACCS GLT8D1 LOC100093631 PMP22 PCDHGA2 CC2D2A ZNF404 AAMDC
ITM2B SLC9D1 FERMT2 TCF7L1 DCUN1D3 CSRP2 PDLIM1 PCDHGA6 PCDHGB7 OST4 ALDH1L2 ZNF610 RSU1 ASTE1 PCDHGA7 GET1 DCTN6 CFAP210 TMEM198B PCDHGA1 BCL6 GAL3ST4 AVPI1 PKD1L2 LOC100289580
MYADM PDCL PCDHGB2 PCDHGB6 RIT1 MIR4685 PCDHGA3 ASAH1 PCDHGA8 PCDHGA5 ZFYVE1 PCDHGC4 MAN1A1 ATP6V1G1 PLA2G15 PIGK SLC25A43 ELMOD3 NR2F1 PDLIM5 PCDHGB4 CABYR TAOK2 KIF16B MAP4
ERFE GRK4 MAN2B1 IFI6 SRGAP1 OSTM1 RAB5B NEK10 CAMTA2 UBA7 PCDHGA9 PCDHGC5 A1BG H2AC6 MIGA1 HIPK2 PAPPA PCDHGA12 SYNPO NPC1 CCDC102B SHBG PCDHGA11 CALCOCO2 ZDHHC5
COL18A1 MICU1 NUTM2A-AS1 LTBR ANTXR2 P4HTM P4HA2 UBR1 NCK1 HMGN2P46 POFUT2 RGS10 GORASP1 SMARCD3 TCEAL1 BMP6 EXT2 MYO1B WASHC2C PAFAH2 TRPV4 CBX7 COL6A1 PAG1 CEP112
TNS1 ZNF225 SMG6 ARSG TYMP CLIP4 CD99L2 TMX4 DENND10 TLCD4-RWDD3 SPON1 RAB38 CCDC13 STAT1 TMCO1 WASHC2A FBXO10 IGF2R TMEM87B WHAMMP1 SLC39A7 DACT3 TSPAN31 ZNF497 OCIAD1
BBS5 GNPTAB MIR5047 ARHGAP1 ATP8B2 NUCB2 APBB1 LOC100505564 SLC39A6 SIRPA SSPN JOSD2 ADAMTSL4 SH3BGRL ATP2B1 FAM161B THAP8 RGMB-AS1 GFPT1 FZD2 LOC100268168 DNAAF4-CCPG1 ZDHHC2 EID3 SLC2A4
RBMS1 KLC1 PNPLA2 CLVS1 STX18 ZCWPW2 SLC12A8 PKD1 PHF20 CREG1 LTBP4 SLC38A2 SERPINE2 SLC9B2 LMO7 CD72 FLYWCH1 IL11RA SMTN LACTB PLSCR3 GPRC5B RGMB GNS PDIA5
DPH6-DT RTN4 TAP2 TALDO1 PTK7 HEXA-AS1 ROCK2 CHPF GYG2 ZER1 LTBP1 TBC1D2B LOX ZBED1 DUSP3 UBXN6 TNFSF4 ARL2BP NACAD SNX29 COL4A3 LHFPL2 SBF2 CCPG1 CD151
PRKACB GPRASP1 GPR161 WASH2P MIR4709 MOSPD1 RAP2A PTGR1 GLIS3 COL4A2 TANC1 BTN2A3P CLSTN3 SCPEP1 SORT1 VPS37A RRM2B GIT2 DUSP1 TMEM138 TNFRSF1A NUDT7 DNAI4 APOL6 ICOSLG
ALG9 NHSL1-AS1 ENTPD7 GSAP PIGN ZSWIM8-AS1 DNAH5 SCAP TTLL3 SLC9A1 STXBP5 SEL1L EFCAB13 ZSWIM6 SHC1 ATP6V1D PLEKHO1 UBE2H SLC25A30 SLC30A5 NUDT18 TRIOBP PTGES ZDHHC17 ARHGEF39
DNAJB5 RAPH1 C1QTNF12 DHRS3 H2BC4 TTC39B RAB4B ARMCX6 TMEM39A CIDECP1 TMEM184B MIR4775 SCAPER NXPE3 LUZP1 CBY1 ERP44 RRAGB CLIC4 ELMOD2 MAGT1 BTN3A2 MIR4667 GLCE AP2A1
WHAMM RRAGA NLGN2 FANK1 RNASEK CCDC186 GNRH1 AHRR UBXN8 MYO1H APOL1 SLC75A1 TRIM6 ACTRT3

Low expression (139):
- H2AZ1 (H2A.Z variant histone 1)
- ASPM (assembly factor for spindle microtubules)
- POLE (DNA polymerase epsilon, catalytic subunit)
- PLXNC1 (plexin C1)
- POLD2 (DNA polymerase delta 2, accessory subunit)
- SACK1D (scaffolding CK1 anchoring protein D)
- XPO1 (exportin 1)
- ARHGAP11A (Rho GTPase activating protein 11A)
- BUB1 (BUB1 mitotic checkpoint serine/threonine kinase)
- PAK6 (p21 (RAC1) activated kinase 6)
- CBX2 (chromobox 2)
- KIF11 (kinesin family member 11)
- CENPW (centromere protein W)
- CSE1L (chromosome segregation 1 like)
- RECQL4 (RecQ like helicase 4)
- RPS21 (ribosomal protein S21)
- CMSS1 (cms1 ribosomal small subunit homolog)
- RACGAP1 (Rac GTPase activating protein 1)
- MCM2 (minichromosome maintenance complex component 2)
- PA2G4 (proliferation-associated 2G4)
- EXOSC5 (exosome component 5)
- SF3A2 (splicing factor 3a subunit 2)
- SHMT1 (serine hydroxymethyltransferase 1)
- POLE3 (DNA polymerase epsilon 3, accessory subunit)
- E2F1 (E2F transcription factor 1)
- TMPO-AS1 (TMPO antisense RNA 1)
- CHAF1A (chromatin assembly factor 1 subunit A)
- SAFB (scaffold attachment factor B)
- WDHD1 (WD repeat and HMG-box DNA binding protein 1)
- CDT1 (chromatin licensing and DNA replication factor 1)
- CEP72 (centrosomal protein 72)
- EXOSC2 (exosome component 2)
- RPS5 (ribosomal protein S5)
- CCNF (cyclin F)
- FBL (fibrillarin rRNA 2'-O-methyltransferase)
- DKC1 (dyskerin pseudouridine synthase 1)
- PAICS (phosphoribosylaminoimidazole carboxylase and phosphoribosylaminoimidazolesuccinocarboxamide synthase)
- GINS4 (GINS complex subunit 4)
- RAD54L (RAD54 like)
- RRM2 (ribonucleotide reductase regulatory subunit M2)
- CKS1B (CDC28 protein kinase regulatory subunit 1B)
- MTFR2 (mitochondrial fission regulator 2)
- MIS18A (MIS18 kinetochore protein A)
- POLQ (DNA polymerase theta)
- LOC100507424
- FOXM1 (forkhead box M1)
- ERN2 (endoplasmic reticulum to nucleus signaling 2)
- MAD2L1 (mitotic arrest deficient 2 like 1)
- ATP23 (ATP23 metallopeptidase and ATP synthase assembly factor homolog)
- DSN1 (DSN1 component of MIS12 kinetochore complex)
- NCAPD2 (non-SMC condensin I complex subunit D2)
- RPL8 (ribosomal protein L8)
- WDR74 (WD repeat domain 74)
- MYLK2 (myosin light chain kinase 2)
- AURKB (aurora kinase B)
- TMPO (thymopoietin)
- TRAIP (TRAF interacting protein)
- NUP205 (nucleoporin 205)
- RFC5 (replication factor C subunit 5)
- TPX2 (TPX2 microtubule nucleation factor)
- RFC4 (replication factor C subunit 4)
- GMPS (guanosine monophosphate synthase)
- INCENP (inner centromere protein)
- TRIP13 (thyroid hormone receptor interactor 13)
- GINS3 (GINS complex subunit 3)
- ANP32B (acidic nuclear phosphoprotein 32 family member B)
- AURKA (aurora kinase A)
- SNRPA (small nuclear ribonucleoprotein polypeptide A)
- RFC2 (replication factor C subunit 2)
- STIL (STIL centriolar assembly protein)
- RAN (RAN, member RAS oncogene family)
- ZNF367 (zinc finger protein 367)
- DDIAS (DNA damage induced apoptosis suppressor)
- CCNA2 (cyclin A2)
- AHCY (adenosylhomocysteinase)
- RAD51AP1 (RAD51 associated protein 1)
- USP1 (ubiquitin specific peptidase 1)
- C19orf48P (chromosome 19 open reading frame 48, pseudogene)
- CDC20 (cell division cycle 20)
- RAD54B (RAD54 homolog B)
- OIP5 (Opa interacting protein 5)
- ACTL6A (actin like 6A)
- XRCC2 (X-ray repair cross complementing 2)
- PPAT (phosphoribosyl pyrophosphate amidotransferase)
- CHAF1B (chromatin assembly factor 1 subunit B)
- FIRRM (FIGNL1 interacting regulator of recombination and mitosis)
- TACC3 (transforming acidic coiled-coil containing protein 3)
- CCNB1 (cyclin B1)
- MRPS2 (mitochondrial ribosomal protein S2)
- NHP2 (NHP2 ribonucleoprotein)
- CLN6 (CLN6 transmembrane ER protein)
- HSPA9 (heat shock protein family A (Hsp70) member 9)
- RCC1 (regulator of chromosome condensation 1)
- CDCA5 (cell division cycle associated 5)
- LOC642846 (DEAD/H (Asp-Glu-Ala-Asp/His) box polypeptide 11-like)
- KIF18B (kinesin family member 18B)
- CDCA8 (cell division cycle associated 8)
- GART (phosphoribosylglycinamide formyltransferase, phosphoribosylglycinamide synthetase, phosphoribosylaminoimidazole synthetase)
- SMC4 (structural maintenance of chromosomes 4)
- HMGN2 (high mobility group nucleosomal binding domain 2)
- SASS6 (SAS-6 centriolar assembly protein)
- HJURP (Holliday junction recognition protein)
- TTF2 (transcription termination factor 2)
- CENPH (centromere protein H)
- TCERG1 (transcription elongation regulator 1)
- EZH2 (enhancer of zeste 2 polycomb repressive complex 2 subunit)
- LMNB1 (lamin B1)
- BLM (BLM RecQ like helicase)
- DDX39A (DExD-box helicase 39A)
- MCM7 (minichromosome maintenance complex component 7)
- MND1 (meiotic nuclear divisions 1)
- PTGES3 (prostaglandin E synthase 3)
- RNASEH2A (ribonuclease H2 subunit A)
- CENPA (centromere protein A)
- ATAD2 (ATPase family AAA domain containing 2)
- ASF1B (anti-silencing function 1B histone chaperone)
- DEPDC1B (DEP domain containing 1B)
- WDR62 (WD repeat domain 62)
- TEDC1 (tubulin epsilon and delta complex 1)
- BANF1 (barrier to autointegration nuclear assembly factor 1)
- NUF2 (NUF2 component of NDC80 kinetochore complex)
- ATAD5 (ATPase family AAA domain containing 5)
- U2SURP (U2 snRNP associated SURP domain containing)
- KIF22 (kinesin family member 22)
- PLK1 (polo like kinase 1)
- FANCG (FA complementation group G)
- KIF4A (kinesin family member 4A)
- KIF14 (kinesin family member 14)
- TFAP4 (transcription factor AP-4)
- NCAPH (non-SMC condensin I complex subunit H)
- ESPL1 (extra spindle pole bodies like 1, separase)
- GTSE1 (G2 and S-phase expressed 1)
- BIRC5 (baculoviral IAP repeat containing 5)
- EXO1 (exonuclease 1)
- KIF20A (kinesin family member 20A)
- TTK (TTK protein kinase)
- PTTG1 (PTTG1 regulator of sister chromatid separation, securin)
- NCAPG (non-SMC condensin I complex subunit G)
- TROAP (trophinin associated protein)
